# positive regulation of synaptic transmission, glutamatergic

Organism: Caenorhabditis elegans
Source: Gene Ontology annotations
Aspect: biological process
Evidence codes: IBA biological aspect of ancestor; IDA direct assay; IGI genetic interaction; IMP mutant phenotype

Any process that activates, maintains or increases the frequency, rate or extent of glutamatergic synaptic transmission, the process of communication from a neuron to another neuron across a synapse using the neurotransmitter glutamate.

Genes annotated directly (3):
- sol-1 (Suppressor of lurcher protein 1): involved in, IDA PMID:22958824; IGI with glr-1 PMID:22958824; IMP (occurs in AVA) PMID:22958824
- sol-2 (CUB domain-containing protein): involved in, IDA PMID:22958824; IGI with glr-1 PMID:22958824; IMP (occurs in AVA) PMID:22958824
- stg-1 (STarGazin (mammalian calcium channel) homolog): involved in, IDA PMID:22958824; IBA

Identifier: GO:0051968
Synonyms: up regulation of synaptic transmission, glutamatergic; up-regulation of synaptic transmission, glutamatergic; upregulation of synaptic transmission, glutamatergic
Parent terms: is a positive regulation of synaptic transmission; is a regulation of synaptic transmission, glutamatergic
Regulates: positively regulates synaptic transmission, glutamatergic
